Organism: Rattus norvegicus
Source: Rat Genome Database disease ontology annotations
Evidence codes: ISO sequence orthology; ISS sequence or structural similarity

Genes annotated directly (23):
- Sox3 (SRY-box transcription factor 3): ISO PMID:14981518
- Prop1 (PROP paired-like homeobox 1): ISO from ClinVar PMID:10599689; ISO PMID:9768691; ISS from MouseDO
- Robo1 (roundabout guidance receptor 1): ISO from ClinVar PMID:25741868
- Gnai2 (G protein subunit alpha i2): ISO from ClinVar PMID:35101336
- Lhx3 (LIM homeobox 3): ISS from MouseDO
- Cpt2 (carnitine palmitoyltransferase 2): ISO from ClinVar PMID:25741868
- Tbc1d32 (TBC1 domain family, member 32): ISO from ClinVar PMID:20159594
- Mthfr (methylenetetrahydrofolate reductase): ISO PMID:21107737
- Ryr1 (ryanodine receptor 1): ISO from ClinVar PMID:25741868
- Pou1f1 (POU class 1 homeobox 1): ISO from ClinVar PMID:15928241
- Gnrhr (gonadotropin releasing hormone receptor): ISO from ClinVar PMID:10022417
- Cyp19a1 (cytochrome P450, family 19, subfamily a, polypeptide 1): ISO from CTD PMID:12970278
- Hesx1 (HESX homeobox 1): ISO from ClinVar PMID:11748154; ISS from MouseDO
- Smpd3 (sphingomyelin phosphodiesterase 3): ISS from MouseDO
- Sh3bp2 (SH3-domain binding protein 2): ISO from ClinVar PMID:28492532
- Gli3 (GLI family zinc finger 3): ISO from ClinVar
- Cyp17a1 (cytochrome P450, family 17, subfamily a, polypeptide 1): ISO from CTD PMID:12970278
- Foxa2 (forkhead box A2): ISO from ClinVar PMID:25741868
- Kcnq1 (potassium voltage-gated channel subfamily Q member 1): ISO from ClinVar PMID:25741868
- Magel2 (MAGE family member L2): ISO from ClinVar PMID:25473036
- Tubb2b (tubulin, beta 2B class IIb): ISO from ClinVar PMID:18414213
- Eif2s3 (eukaryotic translation initiation factor 2 subunit gamma): ISO from ClinVar PMID:25741868
- Prl (prolactin): ISO from CTD PMID:1304515

Further genes annotated to more specific terms (33):
Pomt2, Gli2, Lama1, Tbx19, Lhx4, Ep300, Hpca, Ghrhr, Cyfip1, Msh6, Otx2, Cep290, Ctnnb1, Btk, Ghr, Hid1, Tg, Gh1, Igfals, Spag17, Tg<rdw>, Ghrh, Pkd2, Zfp711, Brca2,
Rnpc3, Ube2a, Ptpn11, Iars2, Ghsr, Dna2, Larp7, Tmem67

Disease: hypopituitarism
A pituitary gland disease characterized by the decreased secretion of one or more of the eight hormones normally produced by the pituitary gland.
Identifier: DOID:9406
Synonyms: adenohypophyseal hyposecretion; anterior pituitary hyposecretion syndrome; pituitary hormone deficiency; pituitary hypofunction; pituitary insufficiency
Parent terms: is a pituitary gland disease
Child terms with annotated genes: isolated growth hormone deficiency (21); developmental and epileptic encephalopathy 105 (1); adrenocorticotropic hormone deficiency (2); Culler-Jones syndrome (1); holoprosencephaly 9 (5); Schaaf-Yang syndrome (2); RHYNS Syndrome (1); combined pituitary hormone deficiency (15)
